regulation of lactation
Mus musculus, Gene Ontology annotations

Any process that modulates the frequency, rate or extent of lactation.

Identifier: GO:1903487
Parent terms: is a regulation of body fluid levels; is a regulation of secretion; is a regulation of multicellular organismal development
Regulates: regulates lactation
Child terms with annotated genes: positive regulation of lactation (23)
Aspect: biological process
Evidence codes: IMP mutant phenotype

Genes annotated directly (1):
- Oas2 (2'-5' oligoadenylate synthetase 2): involved in, IMP PMID:29117179

Further genes annotated to more specific terms (23):
- Prl2c2 (prolactin family 2, subfamily c, member 2)
- Prl2c5 (prolactin family 2, subfamily c, member 5)
- Prl3b1 (prolactin family 3, subfamily b, member 1)
- Prl (prolactin)
- Prl2a1 (prolactin family 2, subfamily a, member 1)
- Prl7d1 (prolactin family 7, subfamily d, member 1)
- Prl2b1 (prolactin family 2, subfamily b, member 1)
- Xbp1 (X-box binding protein 1)
- Prl7a2 (prolactin family 7, subfamily a, member 2)
- Prl3d2 (prolactin family 3, subfamily d, member 2)
- Prl3d1 (prolactin family 3, subfamily d, member 1)
- Prl5a1 (prolactin family 5, subfamily a, member 1)
- Prl2c1 (Prolactin family 2, subfamily c, member 1)
- Prl2c3 (prolactin family 2, subfamily c, member 3)
- Prl7c1 (prolactin family 7, subfamily c, member 1)
- Prl7b1 (prolactin family 7, subfamily b, member 1)
- Prl7a1 (prolactin family 7, subfamily a, member 1)
- Prl6a1 (prolactin family 6, subfamily a, member 1)
- Prl8a8 (prolactin family 8, subfamily a, member 81)
- Prl3c1 (prolactin family 3, subfamily c, member 1)
- Prl8a9 (prolactin family8, subfamily a, member 9)
- Prl8a6 (prolactin family 8, subfamily a, member 6)
- Prl4a1 (prolactin family 4, subfamily a, member 1)
